small limb buds
Mus musculus, Mouse Genome Informatics, Mammalian Phenotype annotations of single-gene genotypes

reduced size of the mesenchymal outgrowth on the lateral trunk of the embryo that develops into the limbs

Identifier: MP:0004575
Parent terms: is a abnormal limb bud morphology
Child terms with annotated genes: small forelimb buds (6); small hindlimb buds (5)

Genes whose perturbation gives this phenotype (6):
- Nog (noggin): Nog<tm1Amc>/Nog<tm1Amc> PMID:16598734
- Katnb1 (katanin p80 (WD40-containing) subunit B 1): Katnb1<tm1a(EUCOMM)Hmgu>/Katnb1<tm1a(EUCOMM)Hmgu> PMID:25521379
- Sfn (stratifin): Sfn<Er>/Sfn<Er> PMID:6746880
- Fbxl19 (F-box and leucine-rich repeat protein 19): Fbxl19<tm1.2Hko>/Fbxl19<tm1.2Hko> PMID:29809150
- Pitx1 (paired-like homeodomain transcription factor 1): Pitx1<tm1Jdr>/Pitx1<tm1Jdr> PMID:12441290
- Trp63 (transformation related protein 63): Trp63<tm1Fmc>/Trp63<tm1Fmc> PMID:10227294; Trp63<tm2Brd>/Trp63<tm2Brd> PMID:10227293; Trp63<tm1Brd>/Trp63<tm1Brd> PMID:10227293; 1 more

Further genes annotated to more specific terms (10):
- Aldh1a2 (aldehyde dehydrogenase family 1, subfamily A2)
- Ccnf (cyclin F)
- Hand2 (heart and neural crest derivatives expressed 2)
- Lx (luxate)
- Mecom (MDS1 and EVI1 complex locus)
- Rdh10 (retinol dehydrogenase 10 (all-trans))
- Tbx3 (T-box 3)
- Tbx4 (T-box 4)
- Tmem132a (transmembrane protein 132A)
- Vcl (vinculin)
